# keratan sulfotransferase activity

Organism: Canis lupus familiaris
Source: Gene Ontology annotations
Aspect: molecular function
Evidence codes: IBA biological aspect of ancestor; IEA electronic annotation

Catalysis of the reaction: 3'-phosphoadenosine 5'-phosphosulfate + keratan = adenosine 3',5'-bisphosphate + keratan 6'-sulfate.

Genes annotated directly (3):
- CHST1 (carbohydrate sulfotransferase 1): enables, IBA; IEA
- CHST3 (carbohydrate sulfotransferase 3): enables, IEA
- LOC489707 (carbohydrate sulfotransferase 6): enables, IBA

Identifier: GO:0045130
Synonyms: keratan sulfate Gal-6-sulfotransferase activity; keratan sulphotransferase activity
Parent terms: is a proteoglycan sulfotransferase activity
